CD36
Homo sapiens, miEAA, NPInter mature

microRNAs (43):
- hsa-miR-216b-5p
- hsa-miR-127-3p
- hsa-miR-573
- hsa-miR-3173-3p
- hsa-miR-155-3p
- hsa-miR-548l
- hsa-miR-448
- hsa-miR-641
- hsa-miR-28-3p
- hsa-miR-130b-3p
- hsa-miR-3146
- hsa-miR-202-3p
- hsa-miR-145-3p
- hsa-miR-150-3p
- hsa-miR-206
- hsa-miR-153-3p
- hsa-miR-1-3p
- hsa-miR-200a-3p
- hsa-miR-219a-2-3p
- hsa-miR-9-3p
- hsa-miR-765
- hsa-miR-216a-3p
- hsa-miR-944
- hsa-miR-3119
- hsa-miR-2054
- hsa-miR-1179
- hsa-miR-539-5p
- hsa-miR-16-2-3p
- hsa-miR-195-3p
- hsa-miR-511-5p
- hsa-miR-141-3p
- hsa-miR-580-3p
- hsa-miR-20b-3p
- hsa-miR-129-2-3p
- hsa-miR-548c-3p
- hsa-miR-130a-3p
- hsa-miR-485-3p
- hsa-miR-519c-3p
- hsa-miR-5195-3p
- hsa-miR-935
- hsa-miR-217-5p
- hsa-miR-338-3p
- hsa-miR-1972
